# triokinase activity

Organism: Mus musculus
Source: Gene Ontology annotations
Aspect: molecular function
Evidence codes: IDA direct assay; IEA electronic annotation; ISO sequence orthology

Catalysis of the reaction: D-glyceraldehyde + ATP = D-glyceraldehyde 3-phosphate + ADP + 2 H+.

Genes annotated directly (1):
- Tkfc (triokinase, FMN cyclase): enables, IDA (occurs in liver) PMID:15652177; IDA PMID:18429748; IEA; ISO; 1 more

Identifier: GO:0050354
Parent terms: is a kinase activity; is a phosphotransferase activity, alcohol group as acceptor
